HOXB9 (homeobox B9)
Homo sapiens, ChEA3 tissue library, brain

Content: genes co-expressed with the factor in samples of this tissue

Co-expressed genes (300):
HOXB8, HOXB6, RBP1, HOXB3, HOXA5, HOXB5, GLRA2, RPL31P53, HOXC6, NDNF, AC009336.19, CYP26B1, GPR50, VANGL2, SKAP2, TMEM132E, RP11-325O24.5, PTCH1, LRRN1, ZPR1, SKAP1, GLYCTK, ANOS1, HOXC4, CACNA1H,
EEF2, GFRA1, ZSWIM6, LHX3, UBA1, MTRNR2L6, FZD7, PBX1, SCRT2, HOXC5, TGFB2, LEFTY2, FGFRL1, PTPRS, EDNRB, DUSP4, PLPPR3, HOXC8, HS6ST1, RP11-3L10.2, SINHCAFP3, LAMP5, KIF26A, NEO1, GDF15,
CDH24, OR5BH1P, IGLON5, MOXD1, MAGED4, HOXA4, ZMIZ1, OR13H1, TSHZ3, RHBDL3, TSHZ1, AC006427.2, ATXN2L, DPYSL3, DPYSL5, KLRF2, YBX1, HOXB7, KDM6B, CCND1, FADS2, AC104131.1, CELF3, HOXA1, SFRP2,
ZNF462, EFNA2, SERPINB5, DPYSL4, GRIN2D, AL034550.1, TRIM28, DTX4, RARA, CACNG4, SBK1, SULF2, GOLGA2P7, CDK16, PLXNA1, FADS1, EFNB3, TGFA, SSXP10, VSX2, PTP4A1, CNTFR, CCNI, SALL1, BAG6,
CBX1, FGF11, CDKN1A, SNX18P26, ESX1, GSK3B, MAZ, NUCLEOLIN, WDR86, PLAC1, RP13-619I2.2, GPC2, RP11-241J12.1, TSPAN11, MAGED4B, HNRNPH3, PSG2, SF3A2, TTYH3, HOXB2, CHD4, SPANXA1, SPANXA2, UGT1A8, PRDM8,
ACVR2B, RAI1, ZNF697, TUBB2B, SBF2, MLN, KDM1A, NRP2, CYP26A1, LLGL1, NELL1, SPSB4, POM121, SOD3, EPB41, LA16C-60G3.6, HOXB4, PAX2, TNFRSF10B, PAK2, SLC12A2, LDB1, ZNF664, ODC1, KAT6A,
SH3BP4, CRMP1, PBX2, NREP, IFNL1, FGFBP3, HOXD9, PBX3, LAPTM4B, TSPAN18, RGMA, POLR2A, CSNK1E, NPTX2, EIF4G2, CELSR3, HRC, CD70, TMEM132A, HNRNPA3, PRRC2A, PLXNB2, CRACD, PPP1R18, LRP5,
RP3-389A20.5, FASN, NEUROD4, UBAP2L, IFNL2, FAR2P4, CAPRIN1, SMARCC1, MED15P8, MT-ND5, COTL1, SRCAP, CPA6, AGRN, SEMA5B, EP300, OBSL1, ISYNA1, AP2B1, SCAF4, NOVA1, ADAMTS7, TAF15, PRKCSH, KDM3B,
SRRM2, IGFBP2, TUBB3, CPXM1, HNRNPUL1, RNF44, GTF2I, RCN1, EPHB3, HOXA7, HS6ST2, CSDE1, FLG, MATCAP1, PCDHGB6, MYOC, NGFR, CELSR2, HTR1D, KLHL13, RPS11, SREBF2, SESTD1, HELZ2, SLIT1,
XPR1, NKX1-1, STRN4, TMEM63B, NMNAT1P5, BACH2, RP11-3L10.3, SND1, NES, INA, DCC, BTBD9, CARM1, MMP15, GMIP, MTRNR2L8, MARCHF4, GREB1, ASIC4, MAGED1, RP11-476J6.1, HOXA3, MAST2, MINAR1, GANAB,
ZNF608, PABPC1, LYPD1, ZKSCAN8, GC, AKT1, DNAJB5, HOXD3, CHST3, ABCD1, AC255093.1, NKAIN1, SMARCA4, P2RX3, ALDH1A2, RPRM, STON1, PCBP4, GNAS, LCN9, EEF1G, WDR82, RGMB, SDK2, NONO,
PMEPA1, RP11-697E2.7, TLCD3B, FLNC, RAB7A, RCN2, DHRS3, HOXB1, MED12, IFNL3, PRMT1, POTEE, FOXP4, HOXC10, SLC6A5, NXPH4, NOTCH1, FSCN1, SH3PXD2B, CD99, RFX7, LHX1, MTRNR2L10, KLHDC7B, DBN1
